# GO0044424 intracellular part

Organism: Rattus norvegicus
Source: miEAA, miRWalk GO mature

microRNAs (7):
rno-miR-31a-5p rno-miR-30a-5p rno-miR-383-5p rno-miR-124-3p rno-miR-338-3p rno-miR-190a-5p rno-miR-30c-5p
